# GOBP_TRYPTOPHAN_TRANSPORT

Organism: Homo sapiens
Source: MSigDB 2026.2.Hs, GO biological process

tryptophan transport

Members (7):
- ACE2 (angiotensin converting enzyme 2)
- SLC16A10 (solute carrier family 16 member 10)
- SLC36A4 (solute carrier family 36 member 4)
- SLC3A2 (solute carrier family 3 member 2)
- SLC7A5 (solute carrier family 7 member 5)
- SLC7A8 (solute carrier family 7 member 8)
- SLCO3A1 (solute carrier organic anion transporter family member 3A1)

Exact source: GO:0015827
